regulation of autophagy
Nakaseomyces glabratus CBS 138, Gene Ontology annotations

Any process that modulates the frequency, rate or extent of autophagy. Autophagy is the process in which cells digest parts of their own cytoplasm.

Identifier: GO:0010506
Parent terms: is a regulation of catabolic process
Regulates: regulates autophagy
Child terms with annotated genes: negative regulation of autophagy (1); positive regulation of autophagy (6); regulation of macroautophagy (3)
Aspect: biological process
Evidence codes: IEA electronic annotation

Genes annotated directly (1):
- CAGL0K11550g: acts upstream of or within, IEA

Further genes annotated to more specific terms (7):
IRE1 CAGL0D01826g CAGL0F00495g GCN2 ASC1 CAGL0E00649g ATG1
